Organism: Homo sapiens
Source: Gene Ontology annotations
Aspect: biological process
Evidence codes: IBA biological aspect of ancestor; IEA electronic annotation

Genes annotated directly (1):
- EXOSC10 (exosome component 10): involved in, IEA; IBA

Genes annotated directly: involved in, IBA (9):
- ERI1 (exoribonuclease 1)
- ERI2 (ERI1 exoribonuclease family member 2)
- ERI3 (ERI1 exoribonuclease family member 3)
- EXOSC1 (exosome component 1)
- EXOSC2 (exosome component 2)
- EXOSC3 (exosome component 3)
- EXOSC7 (exosome component 7)
- EXOSC8 (exosome component 8)
- EXOSC9 (exosome component 9)

GO term: exonucleolytic trimming to generate mature 3'-end of 5.8S rRNA from tricistronic rRNA transcript (SSU-rRNA, 5.8S rRNA, LSU-rRNA)
Exonucleolytic digestion of a pre-rRNA molecule to generate the mature 3'-end of a 5.8S rRNA molecule derived from an originally tricistronic pre-rRNA transcript that contained the Small Subunit (SSU) rRNA, the 5.8S rRNA, and the Large Subunit (LSU) rRNA in that order from 5' to 3' along the primary transcript.
Identifier: GO:0000467
Parent terms: is a rRNA 3'-end processing; part of maturation of 5.8S rRNA from tricistronic rRNA transcript (SSU-rRNA, 5.8S rRNA, LSU-rRNA)
